USP17L1 (Homo sapiens): relations recorded in curated interaction databases

USP17L1 interacts with MCM2 (BioGRID) [PMID 25963833].